Organism: Homo sapiens
Source: Harmonizome dataset TISSUES Text-mining Tissue Protein Expression Evidence Scores
Set type: tissue
Association: protein-tissue associations from automated text-mining of biomedical literature
Measurement: association by text-mining

Genes (1650):
POMC, GNRH1, PRL, TH, TRH, CRH, GHRH, SST, FOS, AVP, IGF1, TAC1, NPS, HTR1A, CHAT, NPY, INS, TSHB, GH1, CALB1, MEN1, PDYN, NTS, TPH1, GNRHR,
BDNF, GAD2, GAL, GHRL, VIP, DBH, DRD2, SLC6A4, GDNF, ACHE, CCK, ADCYAP1, OPRM1, PNMT, HCRT, PROP1, PVALB, LEP, GHRHR, GFAP, PENK, CRHR1, OTX2, GRM1, SHH,
POU1F1, ADCY2, PORCN, CALB2, HESX1, CNR1, LHB, ESR1, NR3C1, GHSR, CALCA, DDC, PRNP, LHX3, FGF8, MAOB, SYP, CHRNA4, NGF, SLC17A6, ATXN3, PITX3, PTTG1, SLC18A2, BCS1L,
GCG, EN2, FSHB, FST, EN1, GABBR1, PRLH, SOD2, CALM1, GBX2, CALM2, CALM3, TECTA, MAOA, AIP, GRIA1, GAD1, HOXB1, ATXN1, LHX4, TRPC3, GNAS, SSTR2, TRHR, CORT,
SSTR5, SHBG, FSHR, OXT, FGF2, MNX1, SCG5, SLC17A7, TACR1, CPE, MAP2, PNOC, HTR3A, UCN, THRB, CREB1, GNRH2, PAM, GHR, FGF1, BCHE, NTF3, CASP3, ENO2, SCG2,
NES, CACNA1A, MAPT, SMUG1, SLC6A2, LRRK2, CHGA, TPH2, SSTR1, GRIA4, MARCHF7, MBP, DECR1, LMX1A, RELN, NF2, IL1B, SLC1A6, PAX2, GRP, WNT1, JUN, RBFOX3, PAX6, GRID2,
LEPR, PYY, GRM5, ALB, ABAT, CBLN1, DNAH8, KISS1R, CARTPT, ATXN7, ESR2, PRLR, IGFBP3, AR, NR5A1, CSH2, SLC1A3, NPPA, REN, GRIN2A, GPX1, GPX4, GLB1, CAT, LMX1B,
CNTN5, TXNRD2, GPX5, SNCA, IGKV1-17, TRPC6, AVPR1B, OTX1, SLC17A8, GJD2, INHA, FTL, CSH1, CA4, NPR1, GRIN2B, PITX1, GLUL, GUCY2C, DARS2, SERPINA6, HOXA2, DIO2, GRM2, SYN1,
GRIN2C, FTH1, KISS1, PRKAR1A, RNASEH2A, PPY, ITPR1, ACE, SLC1A2, AQP4, GDF5, RICTOR, SDF4, PITX2, PSENEN, ZIC1, TRPC7, ACD, CRHR2, SSTR3, NTF4, HTR2C, SACS, CHGB, PGR,
ACTB, MC4R, ROBO3, NR3C2, PON1, NRTN, AGRP, NOTCH1, SLC18A3, GAST, HOXA1, MECP2, ISL1, RLN3, ACTG1, COMT, CCKAR, NPFF, NR4A2, ATXN2, HOXB2, FEV, OPRL1, PTCH1, PCNA,
HSPA4, EPHB3, TP53, EFNA2, TNF, CNTN2, IAPP, IL6, DAD1, VIPR1, TF, SLC6A1, SPTBN2, ADRA2A, PTF1A, IRF6, ASCL1, NEUROD1, SSTR4, HSD3B1, APP, MGAM, SNCB, SLC32A1, ATOH1,
POU4F1, CRHBP, PCSK1, FGF3, NF1, NR0B1, TGFB1, EGR1, BAX, NTN1, NDUFB11, TRIM37, NGFR, FOSB, NOL3, FGFR1, SNED1, GPHN, AKT1, GRM4, OXTR, SCN8A, SOX3, ALPP, GNRHR2,
MAP1B, CCKBR, OLIG2, NPC1, TACR3, MAP4, ALPL, PTH, ALPG, MC3R, KNG1, EPHA4, CDK5, GLI1, DNTT, GAP43, NCAM1, PON3, SNCAIP, HCRTR1, TG, AIF1, C9orf72, ODC1, FAAH,
SULT2A1, GH2, CNTF, ADORA1, NMB, GRIK1, GSR, RET, CGA, DTNA, PCSK2, MC2R, PRKN, SIX3, PHOX2A, TRPV1, KCNA1, HTN3, GRIN2D, BMP4, ARG2, PLEKHG4, FOXP2, PSEN1, GALR2,
AGT, KCNC1, GNA11, GALP, GNA15, GLS2, NKX2-2, THRA, GCH1, CDKN1B, GLS, TSPO, HSD11B2, PLCB4, DAO, DCX, GALR1, ADM, SURF1, UCN2, TWNK, TAP1, GYPE, OPN4, PTK7,
SEMG1, PINK1, CBLN2, DBT, DRD3, MME, MIF, GALR3, KCNJ9, DBX1, RXFP3, RB1, GRIA2, SYT1, VGF, GSTA2, DLL1, NMU, OPRK1, PCP2, GJB2, GLUD2, SERPINA7, PON2, VLDLR,
TSEN54, PECR, CREM, RAB3A, IGF2, PTH2, GSTA1, NOS3, ATP2B2, IGFBP1, TTR, CSPG5, KCNA2, SOX2, GLP1R, TBX19, B3GAT1, PNMA2, DARS1, GATA2, HDC, CPA6, NPAT, GSTA4, VIM,
NEFH, IGSF1, EDN3, ACVR2A, HMOX1, GSTA3, LRCH4, NEFL, PREP, HOXB3, ACP3, TAC3, GAPDH, IL1A, CNOT2, AHI1, LHCGR, SEM1, ACVR1B, PTN, RCVRN, CYP26A1, CP, NPPC, DES,
EIF4G2, STAR, PER2, KLF10, CAMK2G, CTSC, KCNJ10, EMX2, GLI2, THRSP, CPB1, TARDBP, PARK7, CDNF, ADM2, GRM7, APOE, MEA1, TUBA1A, POU4F2, HOXB4, CSTB, ZIC4, TRHDE, CDH2,
NPW, CA13, LAP3, FMR1, ITPR3, MAPK8, RTN4, TBR1, RPIA, RORA, SRC, HOXA3, MECOM, NPBWR1, KCNMA1, MGP, FN1, NKX2-1, PAX3, SLC16A2, CBLN3, SNAP23, PTGS2, PLA2G1B, NRG1,
STAT3, GLRA1, ADA, CGB8, BSN, CGB5, NOS1, ZIC2, TNC, UNC5C, FGFR4, IGLL5, THOP1, PDE10A, SLC17A5, PRLHR, S100B, HRH1, NEFM, HK1, MC5R, CBS, CA2, CYP2B6, MANF,
CTSD, FXN, KCNN3, FOXA2, CGB3, SLC16A7, CGB7, FGFR2, UTS2, IARS1, PTEN, DMBX1, CSN1S1, TSHR, RHO, MCM8, HES5, P2RX2, SIX6, HEXA, TXNL4B, HOXD4, EDN1, NEUROG1, PCDH11X,
DPYSL5, EFNB1, CDH7, FGF17, AFG3L2, ERBB4, FGF14, EIF2AK3, FKTN, EPHA3, ALDH1A1, SCG3, CBLN4, FOXG1, EZR, RAB3B, SUCLG2, TNR, AGTR1, CNP, SOX1, ATM, EDNRA, FGF20, NOG,
FUS, AMPH, NRCAM, DMD, AMH, BARHL1, PPP1R17, CRY1, PTPRZ1, DAG1, GJA1, MAFB, NRGN, PCDH11Y, IGF1R, UCN3, EFNA5, SEMA3A, CDH19, OTOF, NEUROG2, BCL2L1, SP6, FABP7, NPTX2,
CAMK2A, UBE3A, HSD11B1, PRKCG, EMX1, NRL, NPFFR1, PTH2R, DSCAM, CA1, SLC6A3, H3-3B, H3-3A, HTT, GCK, LDB1, RESP18, MSX1, VRK1, EDA, BEAN1, HSPA8, HCN1, KCNK9, PLP1,
ITGA2, BCL2L11, TFAP2A, PCSK1N, CD68, DCC, NLE1, COX5A, DRD4, PTTG1IP, RGS4, HRH3, ANXA1, THY1, L1CAM, CCND1, AHR, IFI30, RPS27A, NPC2, LHX2, SMO, RARS1, ROBO2, DSE,
NT5E, FAT1, AP2B1, GPR50, AVPR2, NCAN, CYP19A1, LHX9, CDH8, UBB, UBC, H3-7, VSX2, PSPN, KCNJ12, RPGRIP1L, ALDH5A1, ATP13A2, PSAP, HOMER1, QPCT, SLC11A2, TFRC, NPY2R, SOD1,
MAG, ANOS1, INSR, MTOR, GBA1, GPHA2, PPP1R1B, G6PD, FYN, ATCAY, PAX8, KCNJ16, PPP1R12A, NEUROD2, PAX7, SYT2, OXR1, SCGN, SKOR2, MCHR1, JAK2, SCRT1, SOCS3, CD4, TLX3,
DNM2, STX1A, PYGM, ABCC8, EGFR, CDKN2C, WNT8B, AGTPBP1, CDKN2A, GOT2, MKI67, KLHL1, SNCG, RARS2, ATOH7, NGB, PTPA, SLC2A2, MAPK3, FDX1, DLD, SGPL1, CHST8, PLAT, P2RX3,
ACVR1, HOXB9, CEP290, PPARG, ADRA2C, PAFAH1B1, JAG2, TIMELESS, GRID2IP, EPHB2, HTR1F, KCNA6, SCTR, FURIN, GALC, NPHP1, LGALS4, FOXN4, LRP8, CASP9, TACR2, ASTN1, FOXL2, HNMT, HCRTR2,
CHRFAM7A, HIGD1B, DRD1, MGLL, GOT1, KCNA4, KCNC3, CPD, ZIC3, STAT5B, NPSR1, MYRF, PTPRD, KCNC4, ISL2, NUCB2, OGDH, NPB, PER1, KIAA1549, TTBK2, CRLF1, ELAVL3, EBF2, WNT3A,
CNTN6, CDKN1C, PICK1, CLOCK, HAND2, ELSPBP1, NFASC, DIO3, RYR1, GPHB5, NSF, RWDD3, MAPK14, INA, RGS8, MTNR1A, P2RX1, NOTCH3, MED12, MAB21L2, NME1-NME2, GSK3B, NCOA1, CASP8, MOG,
PANK2, GRIK4, FGF10, PTPN11, GNAQ, NNAT, IGFBP2, DBI, NTSR1, EPHA7, PNMA1, POMGNT1, C19orf12, EPHA5, THAP1, RPS19, CELSR1, GSX1, MEIS3, VEGFA, NMUR2, CAMK4, PROKR2, ADRB2, ADRA1D,
POLG, CHRD, EXOSC3, IRX6, EFNB2, SIM1, CHD7, OLIG3, MLX, CDH4, RD3, CASR, PGPEP1, XPNPEP1, PHF1, TYR, PTPN12, POU4F3, KCNJ4, TLE4, SEMA3F, HTR1B, GRIA3, RAC3, AFP,
CALCB, NOTCH4, FGFR3, NME2, MAP1A, APOD, KCNJ11, RAC1, TRNAU1AP, PRIMA1, HCN2, LSAMP, PDE4A, MBOAT4, CDK4, CRYAB, SCN10A, RTN1, CYP26B1, EHMT1, GRIN1, BCL2, SMAD2, CAST, IRX3,
SGCE, DLK1, CALCRL, DNER, BSG, CDIPT, SNAP25, FRY, ACO2, OLIG1, VANGL2, PAF1, ANP32A, LHX1, RBM10, LBX1, REXO2, PGRMC1, HELT, SRY, CLN3, SELENOH, DOP1B, CSAD, CCND2,
SERPINB8, ARRB2, NTRK2, MMP9, RTN4R, SLC4A10, APBB1, NTM, TAAR1, GUSB, CA3, NEUROD4, HMOX2, OTP, CDC42, NPHS1, RANBP3, PLA2G6, RGS7, CXCL12, HSP90AA1, DIO1, CDKN2D, DNAJB1, STXBP1,
HOXB5, PTPRR, FERD3L, HRAS, TPO, IFT122, MLN, MAB21L1, PRKG2, ANK1, HPCAL1, MRI1, SLC5A5, PGF, PANX1, EPHA8, PIDD1, PPT1, CXCL1, SRR, ANPEP, DSC3, TSC2, CHRM2, CFD,
CDC5L, PDE1A, ENPEP, NKX6-3, TTPA, DTNB, ELP1, P2RX7, SMR3A, CACNA1G, CREBBP, ACKR5, ENO1, PMM2, DAGLA, NOC2L, MC1R, FUT4, SELENOS, IL2, TOR1A, EGR2, RGS2, CLN6, WFS1,
GLI3, GJB6, GRM8, CASK, HDAC9, ADNP, SLC1A7, PTHLH, CS, WDR45, NOTCH2NLA, TFIP11, AANAT, CTRL, NOTCH2, LIFR, PARP1, GDF9, COCH, TJP1, KCNH6, MDK, MDH1, TMEM67, NPFFR2,
MOBP, GPR37, HTR1D, LGALS1, DLG4, CTSA, H3C7, H3C8, H3C4, H3C12, H3C11, NSMF, H3C2, CYP2E1, BOC, CTSB, PLG, RNPEP, CRYGD, AP2M1, DEAF1, YME1L1, POMT2, RBPJ, NAB1,
PYCR1, SATB2, GJC1, GRIN3A, HSD17B6, APLNR, SV2B, GNAZ, CTNNB1, HMGA2, ATXN1L, HPX, KIF21A, MMD, MSX2, CYP11B2, ALDH1A2, PDE8B, FOXD3, LFNG, KLK1, ARNT2, STMN2, HOXD1, FSCN1,
LRP5, PROK2, CC2D2A, SELENOM, TMSB4X, PRRX2, NDN, TXN, SKOR1, FLNA, MYCN, LRRN1, FBXO17, GSC2, EPHB1, CPLX1, SOX10, DLX5, TIPRL, GDA, BCAN, GJC2, HNF4A, PTGDS, TYRO3,
GSX2, ADCY1, MFGE8, P2RX4, MIB1, POU6F1, KCNJ3, BMP7, SCN1A, IDH1, SMPD1, BLVRA, F2, SRPX2, MEIS1, HMGA1, MGMT, CARD17P, WNT5A, AKR7A2, BARHL2, SERPINB6, GDF7, BBS2, GPER1,
MDH2, H3C6, LGALS3, SLC6A7, UBE2K, CD34, DBX2, GAN, CLEC2A, PREB, ADCYAP1R1, GJB1, FABP3, NEO1, APEH, FGF9, PNPLA6, SYT4, SEPTIN5, TKT, FOXI1, H3C3, PKM, AP1M2, ELANE,
H3C10, ESPL1, CNTN1, FGF4, RPGRIP1, HCN3, ADRA2B, UBE2S, ZNF185, HRH2, CDH6, H3C1, ITGAM, GBX1, KIRREL3, TSEN34, PTGS1, WARS1, MMEL1, TGFB3, PRSS21, LHX5, S100G, FOXRED1, IL1RN,
SP4, CA8, SLC4A8, CDH1, KCNA5, HPCA, POMT1, ZNHIT2, PMCH, PAX5, PDE5A, HAPLN4, SOX9, RYR3, NFIX, NKX1-1, GLRB, CERS4, RETN, APAF1, SMAD4, GFRA1, CPLX2, PYGB, RAMP1,
NCOR1, SLC30A1, PHGDH, CDR2, DUSP1, IGBP1, NR2C2, APTX, MYO5A, NMS, NHLRC1, CYP11A1, BACE1, CYP1A1, MARCKS, CLIP1, CDK5R2, SPG11, YWHAH, KCNJ6, AIFM1, PLXNA2, DLX1, TCHH, JUND,
PRKAR2B, NLGN2, GFRA2, RGS10, VAPA, DVL1, CAMK2B, GNPTAB, CDAN1, ARTN, WDR81, PYGL, ISM1, ALDH1B1, DST, CNTNAP2, NDP, TBP, IGFBP5, SARS1, SCN3A, SAR1A, GRN, HCN4, NMUR1,
MAP2K4, TSKU, TES, PRICKLE1, PDE11A, PCSK6, ANK3, ACP4, ARSA, EYA3, PLEK, UCP1, RDX, CSN3, ZHX2, CNST, SLC2A1, CCL2, MAF, SERPINE2, STK38, ATP7A, TLR4, SYNE2, CD44,
ATP2B3, LUZP6, RASGRF1, OGG1, NLGN3, NMT1, HSD17B1P1, PACRG, FEZF2, NFIA, RGS14, SQSTM1, UGT1A7, BMP6, NRP1, PTDSS2, ANXA5, VCAN, SPRY1, TRPC5, RXFP1, HNF1B, HLA-B, TMEM245, LPO,
AVPR1A, GLRA3, CYP2D6, UGT1A10, WNT7B, UGT1A8, UGT1A5, DICER1, HOMER2, BMP15, UGT1A4, BCO1, PTCH2, NRP2, HMX1, CNTFR, GCGR, ADGRG1, P2RY2, TGFB2, ELL, TEK, BTNL2, DPYSL3, IDUA,
GIP, KL, SYT3, ATXN10, ATP1A2, CYP26C1, POU3F3, DYRK1A, SPTA1, PTPN3, ST8SIA2, KCNAB3, DNMT3B, LDLR, DPP7, PLXNA4, ASPM, ABCE1, PDGFB, PLXNB2, AMFR, EFNB3, MEIS2, HGFAC, OPN5,
ROBO1, TMED10, ADCY8, DDO, PRND, FOXB1, CST3, CRP, GPR39, ERBB2, CHRNA5, UGT1A9, HTR5A, TRPC1, ACO1, UCP2, MCHR2, CANX, RBP1, AGA, DHX9, CAV2, MAP3K12, NPEPPS, SMAD3,
TAMALIN, CNIH2, BECN1, CABP1, UGT1A1, KLK3, ALDH2, TRPC4, PDE2A, SYT11, SERPINA4, FOLH1, ATP1A3, IRX2, EDNRB, UCHL1, LBR, PTS, CELSR3, SLC40A1, CHRM3, KCTD11, MPZ, TAL2, SHANK2,
HDAC2, NTSR2, PAH, SKP1, CALCR, NEUROD6, POU3F4, ZIC5, KLF9, GABARAP, PPP1R9B, CPA2, SEMA4C, DPYSL4, SETX, HDAC1, CACNA2D2, PFKM, NCS1, INHBB, LATS1, ABR, CDH22, FZD3, SPAG11A,
RAB27A, BMP2, NQO1, POU3F2, NPTXR, IFNB1, LOX, AADAT, GSN, PAQR8, SKAP2, IL1RAP, CRMP1, RAPGEF4, LYZ, NOP56, NDUFA1, SLC25A12, TGFBR2, RYK, BGLAP, TSEN2, CLDN11, CDKN1A, KCNJ5,
RTP2, ZFHX3, MAPK1, AQP2, EPB41L1, CDH23, SIX1, PBX1, CUX2, TNFRSF1A, PTP4A2, SDHA, BOD1, FGF5, FRMD3, CEND1, ACVR1C, ACE2, ECEL1, MMP2, QDPR, FKRP, HSPA9, NPAS2, PDHA1,
UTS2R, NUMBL, UNC5A, DAGLB, NMBR, IREB2, CA14, TPP1, ERG, PLOD2, KCNJ8, TAT, IVL, KIRREL2, PDE1B, CRABP1, FAT2, NCF4, HBA2, ADIPOR2, KCNK2, RANBP2, STRN, CYP2D7, SLC10A4,
SOX21, CACNG2, LAMA2, ADORA2A, HOXA4, PCP4, CLCF1, GRK2, NFIC, KCNC2, NHLH2, AQP9, SIRT1, PAK3, CYP21A2, SULT1A4, HAP1, ALDH3A2, SMARCB1, DISC1, PDE4B, NAIP, PURA, RAB3GAP1, PKLR,
SV2A, SPAG11B, STS, FAM193A, RPS6KB1, PPP4C, ARF3, PDE4D, PBX4, CLU, SULT1A1, PBX2, TBX1, SETD1A, EIF2S1, CRY2, SRP72, KCNJ2, FZD4, GRIN3B, RAP1GAP, HIF1A, ATP11A, HLA-DOB, SHOX,
ADRA1B, TLX1, MRAP, FSTL3, CTBP2, ALDOC, REST, RAB18, SYT14, DNAAF10, CHRNA3, NOS2, HMX3, TMEM50B, GATA3, NKX6-2, UTS2B, ARHGAP26, XIAP, MMUT, VTA1, SHANK3, FBXO7, MAP3K13, PSIP1,
IFNA1, GABRA2, UTRN, VDR, SLC5A7, RFNG, OTUD4P1, CD79A, OTUD4, CSHL1, CES1, OFD1, TNNC1, IL1R1, FLRT3, XPA, SEMA3C, AQP1, SLC26A4, RBFOX1, CALR, HOXD3, PDGFRA, ASPA, DLGAP1,
ARSH, NR5A2, CACNA1B, CHRM1, QRFPR, HAL, PTGES, B4GALNT1, HSPG2, ADIPOR1, DHTKD1, ATP6AP1, CDH11, RAB1B, NPPB, GIGYF2, IDH3B, KMO, VAMP1, SEMA6C, TDO2, CLEC3B, ID2, PCDH15, TMPO,
ADGRV1, NPR3, DLST, KCNB2, DUSP6, MRGPRX2, CTSS, PC, MSRA, MTR, SLC1A1, SDHD, MKRN3, CELSR2, FUT2, NFE2L2, NUMB, NOVA1, HOMER3, NECTIN1, BRS3, GFER, HMX2, EPS8, CNGA1,
BHLHE22, NVL, SLC45A1, CYTL1, ARPP19, B4GALT5, MPST, NFKBIZ, RNF19A, SLC38A1, SOX4, RYR2, PCLAF, NTRK3, SCRG1, CDK2, TTC19, MSN, PGK1, PRKG1, ADRB1, CC2D1A, SULT2B1, KCTD21, LAMP2

Gene set: brain stem
The part of the brain composed of the mesencephalon, pons, and medulla oblongata and connecting the spinal cord with the forebrain and cerebrum. (BRENDA Tissue and Enzyme Source Ontology, BTO_0000146)
